Organism: Homo sapiens
Source: DSigDB
Evidence: text mining of abstracts

Genes named with it (1):
- GJA1 (gap junction protein alpha 1): PMID 19953318, 21293824, 22648522, 21908788, 21087204, 20089928

Compound: 1-HEPTANOL
